Set: spindle microtubule (GO:0005876)
Species: Caenorhabditis elegans
Database: WormEnrichr library GO Cellular Component GeneRIF Predicted zscore
Set type: genes predicted for the term from their co-expression with genes already linked to it

Genes (200):
ani-1, apc-1, apc-17, apr-1, aspm-1, athp-1, athp-2, B0511.12, bltp-2, brf-1, C08F8.3, C32D5.10, C49F5.6, C50B6.3, C50F2.2, capg-1, cbd-1, ccep-97, cdk-2, cdt-2, ced-3, ced-9, citk-2, cpb-3, crml-1,
ctf-4, cye-1, cyk-4, D1044.6, dna-2, dnsn-1, dog-1, drp-1, drsh-1, dsh-2, duo-1, duo-3, dut-1, ect-2, efl-1, egg-6, emb-5, ergo-1, F23D12.2, F26G1.1, F31F6.3, F33E11.3, F46B6.5, F54E12.2, fcd-2,
gla-3, gld-3, gldr-2, glh-3, glp-1, gon-4, gsox-1, hat-1, hcf-1, hcp-1, hcp-2, hcp-4, hcp-6, him-1, him-17, hira-1, hrde-1, hsr-9, icp-1, ifet-1, imb-2, imb-3, ints-2, ints-7, isw-1,
K09E3.7, K12D12.5, kin-4, klp-18, klp-19, lat-1, let-711, let-99, lex-1, lin-35, lin-36, lin-5, mat-1, mbtr-1, mcd-1, mcm-10, mcm-2, mcm-3, mcm-4, mcm-7, meg-4, mel-28, memi-1, mes-4, mex-1,
mip-2, morc-1, mre-11, msh-6, mut-7, nasp-2, nefr-1, nemp-1, nmy-2, nos-1, npp-10, npp-14, npp-15, npp-21, npp-3, npp-5, npp-6, npp-7, npp-8, ntl-2.2, orc-1, orc-4, par-3, par-4, phf-10,
pid-5, pig-1, plk-1, pold-1, pole-1, ppm-1.D, pqn-59, prp-8, puf-10, R09A8.2, R119.1, rcor-1, rga-3, rict-1, rif-1.1, rme-2, rmh-1, rnr-1, rod-1, rpn-2, rsa-2, sas-1, scc-1, scc-3, sep-1,
set-21, set-9, sftb-1, sin-3, smc-3, smc-4, smc-6, smgl-2, snpc-4, snrp-200, spd-2, spd-5, spt-16, sqv-5, srgp-1, sumv-1, sup-17, sur-2, swsn-7, T07C4.3, T16G12.6, T19B4.5, tbcd-1, tim-1, tlk-1,
top-2, trcs-2, uba-2, ubq-1, ubr-5, ulp-2, unc-71, W04A8.6, wago-1, wdr-5.3, wee-1.3, xpf-1, xpo-1, Y119C1A.1, Y24F12A.1, Y48G1C.8, Y53F4B.9, Y57A10A.31, Y77E11A.7, ythc-2, zen-4, ztf-20, zwl-1, zyg-12, zyg-9
